# NEFM

Organism: Homo sapiens
Source: miEAA, miRTarBase mature

microRNAs (2):
hsa-let-7a-5p, hsa-miR-335-5p
